trans,trans-Farnesyl diphosphate
Homo sapiens, Harmonizome dataset MW Enzyme Metabolite Associations

Link: https://www.kegg.jp/entry/C00448
Set type: metabolite
Association: protein-metabolite associations from low-throughput or high-throughput metabolomics studies
Measurement: association by data aggregation

Genes (9):
GGPS1, FNTA, PDSS2, PDSS1, FNTB, DHDDS, FDFT1, FDPS, COX10
